# pharyngeal endoderm

Organism: Danio rerio
Source: FishEnrichr library Phenotype GeneRIF
Set type: genes linked to the term through PubMed papers that mention both

Genes (19):
edn1, egr1, ephb4a, fgf20a, fgf24, fgf3, fgf8a, fgfr1a, fgfr2, foxi1, grhl3, pak2a, runx3, satb2, sox9b, tbx1, tbx2a, wnt11, wnt4
